Relations of Homo sapiens PVR in curated interaction databases, through Pathway Commons

PVR interacts with ACE2 (BioGRID) [PMID 37499664]; ADIPOQ (IntAct/BioGRID) [PMID 32296183]; ALG11 (IntAct/BioGRID) [PMID 28514442, 33961781]; ALG5 (IntAct/BioGRID) [PMID 28514442, 33961781]; ANKRD46 (IntAct/BioGRID) [PMID 32296183]; AP1M2 (BioGRID/HPRD) [PMID 11573956]; AQP10 (IntAct/BioGRID) [PMID 32296183]; ARV1 (IntAct/BioGRID) [PMID 28514442, 33961781]; ASIC4 (BioGRID) [PMID 33961781]; ATR (IntAct/BioGRID) [PMID 28514442, 33961781]; BAG1 (BioGRID) [PMID 34428256]; BRICD5 (IntAct/BioGRID) [PMID 32296183]; BTNL2 (BioGRID) [PMID 33961781]; C3orf52 (IntAct/BioGRID) [PMID 32296183]; C4A (IntAct/BioGRID) [PMID 28514442, 33961781]; CBLN4 (BioGRID) [PMID 33961781]; CD200R1 (BioGRID) [PMID 33961781]; CD226 (IntAct/BioGRID/HPRD) [PMID 12913096, 21982860, 30591568]; CD47 (IntAct/BioGRID) [PMID 32296183]; CD81 (IntAct/BioGRID) [PMID 30024968, 32900848]; CD96 (BioGRID/HPRD) [PMID 19056733, 26186194, 33961781]; CDH1 (IntAct) [PMID 17717529]; CDON (IntAct/BioGRID) [PMID 28514442, 33961781]; CEACAM21 (BioGRID) [PMID 33961781]; CFTR (IntAct) [PMID 36012204].
PVR interacts with CISD2 (IntAct/BioGRID) [PMID 28514442, 33961781]; CLDN19 (IntAct/BioGRID) [PMID 32296183]; CLEC4A (BioGRID) [PMID 33961781]; CTNNA2 (BioGRID) [PMID 33961781]; CTXN3 (IntAct/BioGRID) [PMID 32296183]; CYB561A3 (IntAct/BioGRID) [PMID 32296183]; CYSRT1 (IntAct/BioGRID) [PMID 32296183]; DYNLT1 (BioGRID) [PMID 11751937]; DYNLT3 (HPRD) [PMID 11751937]; EBP (IntAct/BioGRID) [PMID 32296183]; EDDM3B (IntAct/BioGRID) [PMID 32296183]; EFNA2 (BioGRID) [PMID 33961781]; EFNB1 (IntAct/BioGRID) [PMID 28514442, 33961781]; ELAVL1 (BioGRID) [PMID 19322201]; EPHA1 (BioGRID) [PMID 33961781]; EPHA7 (BioGRID) [PMID 33961781]; FAM20B (IntAct/BioGRID) [PMID 28514442, 33961781]; FANCD2 (BioGRID) [PMID 31180492]; FBXL20 (IntAct/BioGRID) [PMID 28514442]; FBXO2 (BioGRID) [PMID 33961781]; FBXO6 (BioGRID) [PMID 32409323]; FN1 (BioGRID) [PMID 23750785]; FOXA1 (BioGRID) [PMID 27926873]; FOXO1 (BioGRID) [PMID 36964488]; GML (BioGRID) [PMID 33961781].
PVR interacts with GNA13 (IntAct/BioGRID) [PMID 28514442]; GNPAT (IntAct/BioGRID) [PMID 28514442, 33961781]; GPD2 (IntAct/BioGRID) [PMID 28514442, 33961781]; GPRC5D (IntAct/BioGRID) [PMID 32296183]; HELLS (IntAct/BioGRID) [PMID 28514442]; HHATL (IntAct/BioGRID) [PMID 32296183]; HLA-C (BioGRID) [PMID 33961781]; HMOX2 (BioGRID) [PMID 33961781]; HNRNPL (BioGRID) [PMID 28611215]; HOXA1 (IntAct/BioGRID) [PMID 32296183]; IL5RA (BioGRID) [PMID 33961781]; INSIG2 (IntAct/BioGRID) [PMID 32296183]; ITGA6 (BioGRID) [PMID 33961781]; ITGAD (BioGRID) [PMID 33961781]; KCTD10 (BioGRID) [PMID 31280863]; KRTAP1-1 (IntAct/BioGRID) [PMID 32296183]; KRTAP1-3 (IntAct/BioGRID) [PMID 32296183]; KRTAP10-3 (BioGRID) [PMID 25416956]; KRTAP10-7 (IntAct/BioGRID) [PMID 25416956]; KRTAP10-8 (IntAct/BioGRID) [PMID 25416956, 32296183]; KRTAP10-9 (IntAct/BioGRID) [PMID 25416956]; KRTAP3-1 (IntAct/BioGRID) [PMID 32296183]; KRTAP3-3 (IntAct/BioGRID) [PMID 32296183]; KRTAP6-3 (BioGRID) [PMID 32296183]; KRTAP9-3 (IntAct/BioGRID) [PMID 32296183].
PVR interacts with LAMP1 (IntAct/BioGRID) [PMID 29568061]; LANCL2 (IntAct/BioGRID) [PMID 28514442, 33961781]; LGALS3 (BioGRID) [PMID 33961781]; LGALS9 (BioGRID) [PMID 31995728, 33961781]; LMBR1L (BioGRID) [PMID 31073040]; LRBA (IntAct/BioGRID) [PMID 28514442, 33961781]; LY86 (BioGRID) [PMID 33961781]; METAP2 (IntAct/BioGRID) [PMID 28514442, 33961781]; MFSD11 (IntAct/BioGRID) [PMID 32296183]; MICB (BioGRID) [PMID 33961781]; MMS22L (IntAct/BioGRID) [PMID 28514442, 33961781]; MTCH2 (IntAct/BioGRID) [PMID 28514442, 33961781]; MYC (BioGRID) [PMID 35013218]; NBPF19 (BioGRID) [PMID 32296183]; NECTIN1 (IntAct/DIP/HPRD) [PMID 12011057, 22902367]; NECTIN2 (BioGRID) [PMID 33961781]; NECTIN3 (IntAct/DIP/BioGRID/HPRD) [PMID 12759359, 22902367]; NINJ1 (IntAct/BioGRID) [PMID 32296183]; NINJ2 (IntAct/BioGRID) [PMID 32296183]; NLRX1 (IntAct/BioGRID) [PMID 28514442, 33961781]; NOTCH2NLA (IntAct/BioGRID) [PMID 25416956, 31515488, 32296183]; NOTCH2NLC (IntAct) [PMID 32296183]; NR2F2 (BioGRID) [PMID 33961781]; NTRK3 (IntAct/BioGRID) [PMID 35384245]; OLFM4 (IntAct/BioGRID) [PMID 32296183].
PVR interacts with ORC4 (BioGRID) [PMID 33961781]; P2RX2 (BioGRID) [PMID 33961781]; PAEP (BioGRID) [PMID 33961781]; PCDH1 (BioGRID) [PMID 33961781]; PGA4 (IntAct/BioGRID) [PMID 32296183]; PI4K2A (IntAct/BioGRID) [PMID 28514442, 33961781]; PLA2G3 (IntAct/BioGRID) [PMID 21988832]; PLP2 (IntAct/BioGRID) [PMID 32296183]; PLPP6 (IntAct/BioGRID) [PMID 32296183]; PPIE (IntAct) [PMID 37100772]; PPM1B (IntAct/BioGRID) [PMID 28514442, 33961781]; PPT1 (BioGRID) [PMID 26217791]; PTPN11 (BioGRID) [PMID 17717529]; QSOX1 (IntAct/BioGRID) [PMID 28514442, 33961781]; RAB13 (BioGRID) [PMID 33961781]; RAB5B (IntAct/BioGRID) [PMID 28514442, 33961781]; RABIF (BioGRID) [PMID 33961781]; RETREG2 (IntAct/BioGRID) [PMID 28514442, 33961781]; RFC3 (IntAct/BioGRID) [PMID 28514442, 33961781]; RNF4 (BioGRID) [PMID 29180619]; RUSF1 (IntAct/BioGRID) [PMID 32296183]; RYK (IntAct/BioGRID) [PMID 28514442, 33961781]; SCD (IntAct/BioGRID) [PMID 32296183]; SDK2 (BioGRID) [PMID 33961781]; SFTPC (IntAct/BioGRID) [PMID 32296183, 33961781].
PVR interacts with SLAMF8 (BioGRID) [PMID 33961781]; SLC30A2 (IntAct/BioGRID) [PMID 25416956, 31515488, 32296183]; SLC35B4 (IntAct/BioGRID) [PMID 32296183]; SLC41A2 (IntAct/BioGRID) [PMID 32296183]; SMIM1 (IntAct/BioGRID) [PMID 32296183]; SNAP47 (IntAct/BioGRID) [PMID 32296183]; STAT3 (IntAct/BioGRID) [PMID 28514442]; SYS1 (IntAct/BioGRID) [PMID 32296183]; TAS2R19 (IntAct/BioGRID) [PMID 32296183]; TGOLN2 (BioGRID) [PMID 35696571]; TIGIT (IntAct/BioGRID) [PMID 21982860, 27978489, 28515320]; TJP1 (IntAct) [PMID 17717529]; TM6SF2 (IntAct/BioGRID) [PMID 32296183]; TMBIM6 (IntAct/BioGRID) [PMID 32296183]; TMEM106B (BioGRID) [PMID 33545068]; TMEM147 (IntAct/BioGRID) [PMID 32296183]; TMEM229B (IntAct/BioGRID) [PMID 32296183]; TMEM276 (IntAct/BioGRID) [PMID 32296183]; TMEM54 (IntAct/BioGRID) [PMID 32296183]; TMEM65 (IntAct/BioGRID) [PMID 32296183]; TMEM79 (IntAct/BioGRID) [PMID 32296183]; TMPRSS11B (BioGRID) [PMID 34709727]; TMPRSS2 (BioGRID) [PMID 34709727]; TMPRSS4 (BioGRID) [PMID 34709727]; TNFSF8 (BioGRID) [PMID 33961781].
PVR interacts with TNFSF9 (IntAct/BioGRID) [PMID 28514442, 33961781]; TNPO2 (BioGRID) [PMID 33961781]; TP53 (BioGRID) [PMID 32807901]; TRIM25 (BioGRID) [PMID 29117863]; TRIM67 (BioGRID) [PMID 36215168]; TSHR (BioGRID) [PMID 33961781]; TSPO (IntAct/BioGRID) [PMID 32296183]; TYRO3 (IntAct/BioGRID) [PMID 35384245]; UBE2C (IntAct/BioGRID) [PMID 28514442, 33961781]; ULBP3 (IntAct/BioGRID) [PMID 28514442]; USP30 (IntAct/BioGRID) [PMID 28514442, 33961781]; VAMP5 (IntAct/BioGRID) [PMID 32296183]; VTN (BIND/BioGRID/HPRD) [PMID 11437656]; WNK1 (IntAct/BioGRID) [PMID 21988832]; XPO5 (IntAct/BioGRID) [PMID 28514442, 33961781]; XPO6 (IntAct/BioGRID) [PMID 28514442, 33961781]; YARS2 (BioGRID) [PMID 33961781]; ZC3HAV1 (BioGRID) [PMID 22939629]; ZDHHC15 (IntAct/BioGRID) [PMID 32296183]; ZDHHC22 (IntAct/BioGRID) [PMID 32296183]; ZFPL1 (IntAct/BioGRID) [PMID 32296183]; ZFTRAF1 (BioGRID) [PMID 32296183].